Organism: Homo sapiens
Source: GenCC gene-disease validity submissions

Genes (1):
- SMAD4 (SMAD family member 4): definitive (autosomal dominant, ClinGen) PMID:22158539 PMID:24424121; strong (autosomal dominant, Labcorp Genetics (formerly Invitae)) PMID:22158539 PMID:22243968; supportive (autosomal dominant, Orphanet) PMID:22158539 PMID:22243968; strong (autosomal dominant, PanelApp Australia) PMID:15235019 PMID:16613914; 1 more

Disease: Myhre syndrome
Identifier: MONDO:0007688
